Structure: islets of Langerhans
Species: Mus musculus
Database: Alliance of Genome Resources curated wild-type expression
Identifier: EMAPA:32927
Synonyms: pancreatic islet
Parent terms: part of pancreas parenchyma; part of endocrine pancreas
Child terms with annotated genes: pancreatic islet core (6); pancreatic islet mantle (5)
Aspect: anatomical structure

Genes expressed here (177):
- Abcc8 (ATP-binding cassette, sub-family C member 8): (TS28, RT-PCR) PMID:18554416
- Abcf1: (TS28, knock-in reporter) PMID:28542262
- Abhd2: (TS28, knock-in reporter) PMID:15721306
- Acvrl1: (TS28, knock-in reporter)
- Adam17: (TS28, immunohistochemistry) PMID:15739225
- Adam9 (ADAM metallopeptidase domain 9): (TS28, immunohistochemistry) PMID:15739225
- Adamts5: (TS28, knock-in reporter)
- Adgre5: (TS28, knock-in reporter)
- Adipor2: (TS28, knock-in reporter)
- Agtr1a: (TS28, immunohistochemistry) PMID:24166718
- Agtr2: (TS28, immunohistochemistry) PMID:24166718
- Ambp: (TS28, RT-PCR) PMID:18554416
- Amy1: (TS28, RT-PCR) PMID:18554416
- Anks4b: (TS28, immunohistochemistry) PMID:15461667
- Arf6: (TS28, RNA in situ) PMID:21069828; (TS27, RNA in situ) PMID:21069828
- Arg1: (TS27, RNA in situ) PMID:12049781
- Arx: (TS28, RT-PCR) PMID:25918232; (TS28, RT-PCR) PMID:18554416
- Atxn3: (TS28, immunohistochemistry) PMID:15233999
- Atxn7: (TS28, immunohistochemistry) PMID:12039035
- Betalinc1: (TS28, RT-PCR) PMID:26944677; (TS28, RNA in situ) PMID:26944677
- C2cd4a (C2 calcium-dependent domain containing 4A): (TS28, RT-PCR) PMID:27349930
- C2cd4b: (TS28, RT-PCR) PMID:27349930
- C2cd4c: (TS28, knock-in reporter) PMID:27349930; (TS28, RT-PCR) PMID:27349930
- Cacna1c: (TS28, knock-in reporter)
- Capn7: (TS28, knock-in reporter)
- Cdh1: (TS28, western) PMID:7493641; (TS25, immunohistochemistry) PMID:21867776
- Cdh2: (TS28, western) PMID:7493641
- Cdh4: (TS28, immunohistochemistry) PMID:7493641
- Cdkn1a: (TS28, RT-PCR) PMID:18554416
- Cdkn1c: (TS28, RT-PCR) PMID:18554416
- Cldn7: (TS26, immunohistochemistry) PMID:22275141; (TS28, immunohistochemistry) PMID:22275141
- Clec16a: (TS28, RT-PCR) PMID:25918232
- Clu: (TS28, RT-PCR) PMID:18554416
- Crabp2: (TS28, RT-PCR) PMID:18554416
- Creb3l1: (TS28, RT-PCR) PMID:20668028
- Cryba2: (TS28, RT-PCR) PMID:18554416
- Dusp1 (dual specificity phosphatase 1): (TS28, RT-PCR) PMID:18554416
- Erbb4: (TS28, immunohistochemistry) PMID:12399441
- Extl3 (exostosin-like glycosyltransferase 3): (TS26, RNA in situ) PMID:14618397; (TS28, RNA in situ) PMID:14618397
- F11r: (TS28, RT-PCR) PMID:18554416
- Fam246a (family with sequence similarity 246 member A): (TS28, RNA in situ) PMID:32668405
- Fh1: (TS28, RT-PCR) PMID:18554416
- Foxa1: (TS28, immunohistochemistry) PMID:15567715
- Foxa2: (TS28, immunohistochemistry) PMID:15567715; (TS28, immunohistochemistry) PMID:23775071
- Foxd3 (forkhead box D3): (TS28, immunohistochemistry) PMID:16750430
- Fto: (TS28, RNA in situ) PMID:18256137
- Fzd1: (TS28, knock-in reporter)
- G6pc2: (TS28, RT-PCR) PMID:10078553
- Gast: (TS28, RT-PCR) PMID:18554416
- Gba1: (TS27, RNA in situ) PMID:11749048
- Gcg (glucagon): (TS28, immunohistochemistry) PMID:23027401; (TS28, immunohistochemistry) PMID:23006325; 31 more
- Ghrl: (TS27, immunohistochemistry) PMID:23408910; (TS23, immunohistochemistry) PMID:26944677
- Glb1l2: (TS28, RT-PCR) PMID:18554416
- Gpx3: (TS26, RNA in situ) PMID:21948268; (TS26, immunohistochemistry) PMID:21948268
- Grb10: (TS28, immunohistochemistry) PMID:39343875
- Grb14: (TS28, immunohistochemistry) PMID:39343875
- Grb7: (TS28, immunohistochemistry) PMID:39343875
- Grk5: (TS28, knock-in reporter)
- Gsk3b: (TS28, knock-in reporter)
- H1f0 (H1.0 linker histone): (TS28, immunohistochemistry) PMID:28766996
- H1f10: (TS28, immunohistochemistry) PMID:28766996
- Habp2: (TS28, RT-PCR) PMID:18554416
- Hepacam2: (TS28, RT-PCR) PMID:18554416
- Hhex: (TS28, RT-PCR) PMID:18554416
- Hhip (Hedgehog-interacting protein): (TS28, knock-in reporter) PMID:12917290; (TS28, RT-PCR) PMID:12917290
- Hnf4a: (TS28, immunohistochemistry) PMID:17996499
- Hnf4g: (TS28, immunohistochemistry) PMID:10786614
- Hsp90b1: (TS28, immunohistochemistry) PMID:20520781
- Hspa5: (TS28, immunohistochemistry) PMID:20520781
- Hspg2: (TS28, immunohistochemistry) PMID:9337134
- Ica1: (TS28, immunohistochemistry) PMID:8603775
- Ihh: (TS28, knock-in reporter) PMID:35765931
- Ins1: (TS26, immunohistochemistry) PMID:12917290; (TS26, immunohistochemistry) PMID:23251699; 47 more
- Ins2 (insulin II): (TS28, immunohistochemistry) PMID:16750430; (TS28, immunohistochemistry) PMID:23006325; 52 more
- Insrr: (TS28, RT-PCR) PMID:18554416
- Ipo11: (TS28, knock-in reporter) PMID:32218703
- Irx2: (TS28, RT-PCR) PMID:18554416
- Isl1: (TS28, immunohistochemistry) PMID:31186351; (TS23, immunohistochemistry) PMID:17185046; 3 more
- Itln1: (TS28, immunohistochemistry) PMID:15222482
- Jag1: (TS26, immunohistochemistry) PMID:19501159
- Lats2 (large tumor suppressor 2): (TS28, knock-in reporter)
- Lmbr1l: (TS28, knock-in reporter)
- Lmo4: (TS28, knock-in reporter) PMID:15805422; (TS28, immunohistochemistry) PMID:15805422
- Maf: (TS28, RT-PCR) PMID:16580660
- Mafa: (TS28, RT-PCR) PMID:18554416; (TS28, RT-PCR) PMID:16580660; 4 more
- Mafb: (TS23, immunohistochemistry) PMID:17928203; (TS28, RT-PCR) PMID:25918232; 1 more
- Map7: (TS26, RNA in situ) PMID:9745708
- Mapkapk2: (TS28, knock-in reporter)
- Mir7-1: (TS28, northern) PMID:29887379
- Mir7-2 (microRNA 7-2): (TS28, northern) PMID:29887379
- Mki67: (TS28, immunohistochemistry) PMID:20811152; (TS26, immunohistochemistry) PMID:12917290
- Mlxipl (MLX interacting protein-like): (TS28, RT-PCR) PMID:18554416
- Mmd2: (TS27, immunohistochemistry) PMID:18769639; (TS28, immunohistochemistry) PMID:18769639; 1 more
- Mtmr2: (TS28, knock-in reporter)
- Myt1: (TS23, immunohistochemistry) PMID:17928203; (TS28, immunohistochemistry) PMID:17928203
- Ndrg2: (TS28, immunohistochemistry) PMID:16520977
- Nes: (TS28, immunohistochemistry) PMID:17366624
- Neurog3 (neurogenin 3): (TS23, immunohistochemistry) PMID:31186351; (TS23, immunohistochemistry) PMID:24166718; 3 more
- Nfil3: (TS28, knock-in reporter) PMID:19995955
- Nkx2-2: (TS28, RT-PCR) PMID:18554416
- Nkx2-3: (TS28, RT-PCR) PMID:18554416
- Nkx6-1 (NK6 homeobox 1): (TS23, immunohistochemistry) PMID:17928203; (TS28, RT-PCR) PMID:25918232
- Nr2f6: (TS28, RT-PCR) PMID:18554416
- Nr6a1: (TS28, knock-in reporter) PMID:19164181
- Onecut1: (TS28, immunohistochemistry) PMID:23775071
- Onecut2: (TS28, RT-PCR) PMID:18554416
- P2rx1: (TS28, RT-PCR) PMID:18554416
- Pamr1: (TS28, RT-PCR) PMID:18554416
- Pax4: (TS27, knock-in reporter) PMID:9121556
- Pax6: (TS28, RT-PCR) PMID:10319322
- Pcsk2: (TS28, immunohistochemistry) PMID:23027401
- Pdx1: (TS28, RT-PCR) PMID:25918232; (TS28, RT-PCR) PMID:18554416; 16 more
- Phpt1: (TS28, immunohistochemistry) PMID:19396692
- Pkd2: (TS28, immunohistochemistry) PMID:10409293
- Pou3f4: (TS26, immunohistochemistry) PMID:11834725
- Ppm1f: (TS28, knock-in reporter)
- Ppm1g: (TS28, knock-in reporter)
- Ppy: (TS28, immunohistochemistry) PMID:20040487; (TS28, immunohistochemistry) PMID:16750430; 6 more
- Ptf1a: (TS28, RT-PCR) PMID:18554416
- Ptprn2: (TS28, RNA in situ) PMID:8681804
- Pygo2: (TS28, RT-PCR) PMID:18452912
- Rbp1: (TS28, RT-PCR) PMID:18554416
- Rbp4: (TS28, RT-PCR) PMID:18554416
- Rbpjl: (TS28, RT-PCR) PMID:18554416
- Rfx6: (TS28, immunohistochemistry) PMID:20040487
- Rgs11: (TS28, RT-PCR) PMID:18554416
- Rgs4: (TS28, knock-in reporter)
- Rnf40: (TS27, immunohistochemistry) PMID:31186351; (TS28, immunohistochemistry) PMID:31186351; 1 more
- Rpgrip1l: (TS28, RNA in situ) PMID:18256137
- Scpep1: (TS23, immunohistochemistry) PMID:16461364; (TS28, immunohistochemistry) PMID:16461364
- Sel1l: (TS27, knock-in reporter) PMID:20170518
- Sema5a (sema domain, seven thrombospondin repeats (type 1 and type 1-like), transmembrane domain (TM) and short cytoplasmic domain, (semaphorin) 5A): (TS28, knock-in reporter)
- Sfrp1: (TS28, RT-PCR) PMID:18554416
- Sfrp5: (TS28, RT-PCR) PMID:18554416
- Skint1: (TS28, RT-PCR) PMID:18408721
- Slc2a2: (TS26, immunohistochemistry) PMID:12921743; (TS26, immunohistochemistry) PMID:12917290; 2 more
- Slc38a5: (TS28, RT-PCR) PMID:18554416
- Slc40a1: (TS28, knock-in reporter)
- Slc7a8: (TS28, knock-in reporter)
- Slc9a6: (TS28, knock-in reporter)
- Slu7: (TS28, RNA in situ) PMID:17804646
- Snai2: (TS23, immunohistochemistry) PMID:17185046; (TS25, immunohistochemistry) PMID:17185046; 3 more
- Sod1: (TS26, immunohistochemistry) PMID:18716442; (TS23, immunohistochemistry) PMID:18716442; 2 more
- Sox10 (SRY (sex determining region Y)-box 10): (TS28, RT-PCR) PMID:16306355
- Sox11: (TS26, RNA in situ) PMID:12815626; (TS28, RT-PCR) PMID:16306355
- Sox12: (TS28, RT-PCR) PMID:16306355
- Sox13 (SRY (sex determining region Y)-box 13): (TS28, RT-PCR) PMID:12815626; (TS28, RT-PCR) PMID:16306355
- Sox15: (TS28, RT-PCR) PMID:16306355
- Sox2: (TS28, RT-PCR) PMID:16306355
- Sox4: (TS28, RT-PCR) PMID:12815626; (TS28, RT-PCR) PMID:16306355; 3 more
- Sox9: (TS28, immunohistochemistry) PMID:17563382; (TS26, RNA in situ) PMID:12815626; 2 more
- Srsf10: (TS28, RT-PCR) PMID:18554416
- Ssbp3: (TS27, immunohistochemistry) PMID:31186351
- Sst: (TS28, immunohistochemistry) PMID:20040487; (TS28, immunohistochemistry) PMID:18192873; 11 more
- St14: (TS28, RT-PCR) PMID:18554416
- St18: (TS28, RT-PCR) PMID:18554416
- Syp: (TS28, immunohistochemistry) PMID:32668405
- Sytl4: (TS28, RT-PCR) PMID:18554416
- Tbx2: (TS28, immunohistochemistry) PMID:21867776; (TS25, immunohistochemistry) PMID:21867776
- Tbx3: (TS28, immunohistochemistry) PMID:21867776
- Tcf19: (TS28, RNA in situ) PMID:23860123; (TS28, RT-PCR) PMID:23860123
- Tekt2: (TS28, RT-PCR) PMID:18554416
- Tfam: (TS28, RT-PCR) PMID:25918232
- Tgfbr1: (TS28, knock-in reporter)
- Tjp1: (TS28, immunohistochemistry) PMID:22275141
- Tle1: (TS25, immunohistochemistry) PMID:24487024; (TS27, immunohistochemistry) PMID:24487024; 1 more
- Tle3 (transducin-like enhancer of split 3): (TS28, immunohistochemistry) PMID:24487024
- Tle6: (TS28, RT-PCR) PMID:18554416
- Tmeff2 (transmembrane protein with EGF-like and two follistatin-like domains 2): (TS28, knock-in reporter) PMID:22828515
- Tshz1: (TS28, RT-PCR) PMID:25918232; (TS28, knock-in reporter) PMID:25918232
- Tub: (TS28, RNA in situ) PMID:9700199
- Uchl1: (TS25, immunohistochemistry) PMID:17355878
- Ucn3: (TS28, immunohistochemistry) PMID:23251699; (TS26, immunohistochemistry) PMID:23251699
- Ush1c: (TS28, immunohistochemistry) PMID:15461667
- Vegfa: (TS23, RNA in situ) PMID:7647376
- Vim (vimentin): (TS26, immunohistochemistry) PMID:19223297
- Wdr83: (TS28, immunohistochemistry) PMID:37509073

Further genes annotated to more specific terms (2):
Reg3d Adam10
